Organism: Homo sapiens
Source: singleCellBase
Tissue: Eye

Markers, PMID 32439707 (3):
- MYH11 (myosin heavy chain 11)
- DES (desmin)
- ACTA2 (actin alpha 2, smooth muscle)

Cell type: Muscle cells, Eye
Subtypes: Smooth muscle cells
Papers: Molecular taxonomy of Human ocular outflow tissues defined by single-cell transcriptomics
